# ID3 (inhibitor of DNA binding 3)

Organism: Homo sapiens
Source: TransmiR v3, ChIP-seq

Level 1: binding at a predicted promoter (19):
hsa-mir-10396a, hsa-mir-10401, hsa-mir-12136, hsa-mir-3648-1, hsa-mir-3648-2, hsa-mir-3978, hsa-mir-4257, hsa-mir-4632, hsa-mir-4761, hsa-mir-4773-2, hsa-mir-5698, hsa-mir-612, hsa-mir-6516, hsa-mir-652, hsa-mir-6724-1, hsa-mir-6724-3, hsa-mir-6741, hsa-mir-6859-1, hsa-mir-7846

Level 2: binding at a promoter supported by high-throughput data (13):
- hsa-mir-6723
- hsa-mir-33a
- hsa-mir-4738
- hsa-mir-30e
- hsa-mir-1236
- hsa-mir-943
- hsa-mir-30c-1
- hsa-mir-6846
- hsa-mir-6806
- hsa-mir-4485
- hsa-mir-6512
- hsa-mir-6070
- hsa-mir-6816
